Organism: Canis lupus familiaris
Source: Gene Ontology annotations
Aspect: molecular function
Evidence codes: IEA electronic annotation

Genes annotated directly (1):
- PSAP (prosaposin): enables, IEA

GO term: ganglioside GM2 binding
Binding to ganglioside GM2.
Identifier: GO:1905574
Parent terms: is a carboxylic acid binding; is a ganglioside binding
